Gene set: regulation of neurotransmitter receptor activity
Species: Homo sapiens
Database: Harmonizome dataset GO Biological Process Annotations 2023
Link: http://amigo.geneontology.org/amigo/term/GO_0099601
Set type: biological process
Association: gene-biological process associations from curated gene annotations
Measurement: association by literature curation

Genes (43):
- BEGAIN (brain enriched guanylate kinase associated)
- AKAP9 (A-kinase anchoring protein 9)
- SHISA6 (shisa family member 6)
- PATE4 (prostate and testis expressed 4)
- PTK2B (protein tyrosine kinase 2 beta)
- CNIH3 (cornichon family AMPA receptor auxiliary protein 3)
- DAPK1 (death associated protein kinase 1)
- SHISA9 (shisa family member 9)
- CACNG4 (calcium voltage-gated channel auxiliary subunit gamma 4)
- CRHBP (corticotropin releasing hormone binding protein)
- CACNG2 (calcium voltage-gated channel auxiliary subunit gamma 2)
- GSG1L (GSG1 like)
- SHISA7 (shisa family member 7)
- NETO1 (neuropilin and tolloid like 1)
- CACNG7 (calcium voltage-gated channel auxiliary subunit gamma 7)
- OPRM1 (opioid receptor mu 1)
- CNIH4 (cornichon family member 4)
- CACNG5 (calcium voltage-gated channel auxiliary subunit gamma 5)
- MAPK8IP2 (mitogen-activated protein kinase 8 interacting protein 2)
- NPTX2 (neuronal pentraxin 2)
- SHISA8 (shisa family member 8)
- PSCA (prostate stem cell antigen)
- DLGAP3 (DLG associated protein 3)
- NPTX1 (neuronal pentraxin 1)
- NLGN1 (neuroligin 1)
- APP (amyloid beta precursor protein)
- MINK1 (misshapen like kinase 1)
- NLGN2 (neuroligin 2)
- RELN (reelin)
- SLURP2 (secreted LY6/PLAUR domain containing 2)
- LYNX1 (Ly6/neurotoxin 1)
- CACNG3 (calcium voltage-gated channel auxiliary subunit gamma 3)
- MEF2C (myocyte enhancer factor 2C)
- DLGAP1 (DLG associated protein 1)
- CACNG8 (calcium voltage-gated channel auxiliary subunit gamma 8)
- CRH (corticotropin releasing hormone)
- SHANK1 (SH3 and multiple ankyrin repeat domains 1)
- DLGAP2 (DLG associated protein 2)
- CAPN1 (calpain 1)
- PRRT1 (proline rich transmembrane protein 1)
- DLG4 (discs large MAGUK scaffold protein 4)
- NPTXR (neuronal pentraxin receptor)
- DLGAP4 (DLG associated protein 4)
